Human Exc L6 FEZF2 FFAR4
Homo sapiens, Enrichr library Allen Brain Atlas 10x scRNA 2021

Set type: marker genes of a cell type
Resource: https://portal.brain-map.org/

Up-regulated or higher (209):
CELF2-AS2, SLC41A3, G2E3, GDI1, ZNF438, SVBP, DENND11, MRAP2, CRLS1, ACTR3, TYW5, ZFR2, SLK, ACAP3, PPIH, TOMM70, B3GNT2, KIAA0753, UGCG, KBTBD2, C2orf69, ALDH7A1, SPAST, ADAM9, GNB4,
LOC105376957, TMEM266, LOC100507530, RSBN1L, DDT, MTM1, CCDC148, ARHGAP35, MAGEH1, PSMB5, AGO1, NT5DC3, TACC2, YPEL2, CHST1, SLC26A11, SNHG22, STAM2, ARF3, PTPA, LOC101928948, FLNB, MCM9, UBC, LINC00674,
EID1, GARS1, DDX50, LOC202181, KMT2D, EBPL, EEFSEC, ATP5IF1, DLEU7, MFSD1, EIF3J, LASP1, WDR59, PPA1, TPPP, LINC01572, MZT1, ACO1, LOC100130459, COCH, PTMA, CSE1L, GMFB, MCFD2, ESD,
RPS19, NPY1R, WDR6, PSTK, ARL5B, ZNF736, MAZ, MBD2, CAMKV, MARCKS, ASPHD2, SCARB1, ADCY5, JUND, CYP46A1, COPRS, SLC2A12, LOC105370731, AP2S1, LOC105369438, SRSF6, SRP14, TBPL1, PPDPF, RPL6,
SLC8A2, RHBDD2, SMS, SLITRK1, AMOTL1, XIST, IKZF2, DGKH, SPRYD7, NME3, SSBP4, CBFB, TMBIM4, SET, PDE1B, LOC646241, SELENOT, ATP8B4, FLOT1, UBE2Q2P1, GALNT16, GPD2, LOC105373714, RNF169, FAM117B,
RPS20, LOC105374013, CDK5R1, KSR1, GOPC, DAGLB, ALDH1L2, WDR47, FRA10AC1, GRAMD1C, GABRA5, CFAP43, SPEG, SOCS5, ZBTB44, COMMD2, KAT7, SMURF2, USP1, ZMYM3, LDHA, GABPB1-AS1, CDK10, ELOVL5, HMGN1,
NDUFA11, C12orf76, GABBR1, CLTCL1, DNAJC5, SLC9A6, TBL1X, SUSD6, ALKBH5, LGMN, USF3, BID, MT-ND2, DLEU1, RAC1, DNAJB2, GOLGA7B, SLC12A6, LOC102724676, BAIAP3, RPL7, LOC101928095, DNAJA4, LOC105378486, C1QTNF4,
UPP2, NNAT, DDX19B, LOC100130987, SLC35F5, NMT2, UBB, CSGALNACT2, GEMIN8, TOPORS, MSL3, ADD3-AS1, ABLIM3, ARF5, PIANP, LOC101929322, TMEM175, CEP70, PLAG1, PPIL4, SOD1, LY6H, RNF152, HOMER2, PPARG,
TMEM150C, SPCS3, FAU, NOAZFP, ZNRF2, THUMPD2, LOC645544, RGMA, MT-ND5

Down-regulated or lower (21):
ADGRL2 ANO3 ANO5 APBB2 CNTN5 GABRA4 HS6ST3 KCTD16 KCTD8 NCAM2 NPAS3 PAM PDE10A PDE8B PDZRN3 PLXNA4 SCN1A TCF12 TCF4 ZMAT4 ZNF536
